# mitochondrial complex IV deficiency nuclear type 23

Organism: Xenopus tropicalis
Source: Alliance of Genome Resources disease annotations
Evidence codes: IEA electronic annotation

A cytochrome-c oxidase deficiency disease characterized by infantile onset encephalopathy that has material basis in homozygous mutation in the COX11 gene on chromosome 17q22.

Associated genes (1):
- cox11 (cytochrome c oxidase copper chaperone COX11): implicated via orthology, IEA based on COX11 (Hsa), COX11 (Sce)

Identifier: DOID:0070485
Synonyms: MC4DN23
Parent terms: is a autosomal recessive disease; is a cytochrome-c oxidase deficiency disease
